thymic T cell selection
Macaca mulatta, Gene Ontology annotations

The process of T cell selection that occurs in the thymus.

Identifier: GO:0045061
Synonyms: thymic T lymphocyte selection; thymic T-cell selection; thymic T-lymphocyte selection
Parent terms: is a T cell selection; part of T cell differentiation in thymus
Child terms with annotated genes: positive thymic T cell selection (5); negative thymic T cell selection (4)
Aspect: biological process
Evidence codes: IEA electronic annotation

Genes annotated directly (1):
- JAG2 (jagged canonical Notch ligand 2): involved in, IEA

Further genes annotated to more specific terms (8):
GLI3, AIRE, CCR7, CD3E, SHH, CD3D, CD3G, ZAP70
